Disease: White-Sutton syndrome
Species: Danio rerio
Database: Alliance of Genome Resources disease annotations
Description: An autosomal dominant intellectual developmental disorder that has material basis in an autosomal dominant mutation of the POGZ gene on chromosome 1q21.3.
Identifier: DOID:0070067
Synonyms: autosomal dominant mental retardation 37; intellectual disability-microcephaly-strabismus-behavioral abnormalities syndrome; MRD37; POGZ-RELATED CONDITION; POGZ-related disorders; WHSUS
Parent terms: is a autosomal dominant intellectual developmental disorder; is a syndrome; is a Craniofacial Abnormalities
Evidence codes: IEA electronic annotation

Associated genes (2):
- pogzb (pogo transposable element derived with ZNF domain b): implicated via orthology, IEA based on POGZ (Hsa)
- pogza (pogo transposable element derived with ZNF domain a): implicated via orthology, IEA based on POGZ (Hsa)
